microRNA set: leukocyte proliferation
Species: Homo sapiens
Database: miEAA, miRPathDB GO Biological process mature

microRNAs (17):
hsa-miR-126-3p, hsa-miR-130a-3p, hsa-miR-146a-5p, hsa-miR-153-3p, hsa-miR-184, hsa-miR-200a-3p, hsa-miR-21-5p, hsa-miR-214-3p, hsa-miR-22-3p, hsa-miR-223-3p, hsa-miR-27a-5p, hsa-miR-28-5p, hsa-miR-3191-5p, hsa-miR-34a-5p, hsa-miR-34b-5p, hsa-miR-451a, hsa-miR-98-5p
